# maternal process involved in parturition

Organism: Mus musculus
Source: Gene Ontology annotations
Aspect: biological process
Evidence codes: IEA electronic annotation; IMP mutant phenotype; ISO sequence orthology

A reproductive process occurring in the mother that results in birth.

Genes annotated directly (9):
- Nodal (nodal growth differentiation factor): acts upstream of or within, IMP PMID:22378764
- Ldoc1 (regulator of NFKB signaling): acts upstream of or within, IMP PMID:25468940
- Edn1 (endothelin 1): involved in, IEA
- Ccl2 (C-C motif chemokine ligand 2): involved in, IEA
- Ptger1 (prostaglandin E receptor 1 (subtype EP1)): involved in, ISO; IEA
- Kalrn (kalirin, RhoGEF kinase): acts upstream of or within, IMP PMID:23116210
- Cyp1a1 (cytochrome P450, family 1, subfamily a, polypeptide 1): involved in, IEA
- Bmal1 (basic helix-loop-helix ARNT like 1): involved in, IMP PMID:22697126
- Ptafr (platelet-activating factor receptor): involved in, ISO

Identifier: GO:0060137
Parent terms: is a multicellular organismal reproductive process; part of parturition
